# X-linked ichthyosis

Organism: Rattus norvegicus
Source: Alliance of Genome Resources disease annotations
Evidence codes: IEA electronic annotation

An ichthyosis that is characterized by a build-up of scales on the skin, typically on the back of the neck and trunk resulting from skin cells that do not properly separate from the outermost surface of the skin, and has material basis in X-linked recessive mutation or deletion of the STS gene on chromosome Xp22.

Associated genes (2):
- Foxp3 (forkhead box P3): implicated via orthology, IEA based on Foxp3 (Mmu)
- Sts (steroid sulfatase): implicated via orthology, IEA based on STS (Hsa)

Identifier: DOID:1700
Synonyms: sex-linked ichthyosis; SSDD; Steroid Sulfatase Deficiency; STS deficiency; STS-RELATED CONDITION; STS-RELATED DISORDERS
Parent terms: is a X-linked recessive disease; is a ichthyosis; is a steroid inherited metabolic disorder; is a Genetic Skin Diseases
